KANAMYCIN
Homo sapiens, Probes & Drugs

Targets (4):
- FABH: biochemical pActivity 5.17
- GJA1 (gap junction protein alpha 1): cellular pActivity 4.32
- GJB2 (gap junction protein beta 2): biochemical pActivity 5.03; cellular pActivity 4.94
- RPSL: inhibitor
